Organism: Caenorhabditis elegans
Source: Alliance of Genome Resources curated wild-type expression

Genes expressed here (26):
- sdz-36 (SKN-1 Dependent Zygotic transcript): (Nematoda Life Stage, in situ reporter) PMID:15581881
- hlh-28 (BHLH domain-containing protein): (Nematoda Life Stage, in situ reporter) PMID:15737937
- sdz-4 (F-box domain-containing protein): (Nematoda Life Stage, in situ reporter) PMID:15581881
- nhr-2 (Nuclear hormone receptor family member nhr-2): (Nematoda Life Stage, immunohistochemistry) PMID:9133437
- plp-1 (Transcriptional activator plp-1): (Nematoda Life Stage, immunohistochemistry) PMID:19084000
- gld-1 (Female germline-specific tumor suppressor gld-1): (Nematoda Life Stage, RNA in situ) PMID:8948583
- mes-3 (Polycomb protein mes-3): (Nematoda Life Stage, immunohistochemistry) PMID:11729149
- hlh-27 (BHLH domain-containing protein): (Nematoda Life Stage, in situ reporter) PMID:15737937
- ftt-2 (14-3-3 domain-containing protein;14-3-3-like protein 2): (Nematoda Life Stage, RNA in situ) PMID:9171285
- inx-3 (Innexin-3): (Nematoda Life Stage, immunohistochemistry) PMID:12679112
- sdz-33 (F-box associated domain-containing protein sdz-33): (Nematoda Life Stage, in situ reporter) PMID:15581881
- tbx-35 (T-box transcription factor tbx-35): (Nematoda Life Stage, RNA in situ) PMID:16831832; (Nematoda Life Stage, in situ reporter) PMID:15737937
- scc-1 (Sister chromatid cohesion protein 1): (Nematoda Life Stage, immunohistochemistry) PMID:12808038
- sdz-31 (SKN-1 Dependent Zygotic transcript): (Nematoda Life Stage, in situ reporter) PMID:15581881
- nit-1 (CN hydrolase domain-containing protein): (Nematoda Life Stage, in situ reporter) PMID:15581881
- sun-1 (Sun domain-containing protein 1): (Nematoda Life Stage, immunohistochemistry) PMID:15100407
- apx-1 (Anterior pharynx in excess protein 1;Delta-like protein;EGF-like domain-containing protein): (Nematoda Life Stage, RNA in situ) PMID:8674418
- hlh-29 (BHLH domain-containing protein): (Nematoda Life Stage, in situ reporter) PMID:15737937
- sem-2 (Transcription factor sem-2): (Nematoda Life Stage, in situ reporter) PMID:15737937
- sdz-1 (Skn-1 dependent zygotic transcript 1 protein): (Nematoda Life Stage, in situ reporter) PMID:15581881
- med-1 (GATA-type domain-containing protein): (Nematoda Life Stage, in situ reporter) PMID:11463373; (Nematoda Life Stage, RNA in situ) PMID:16979152
- hlh-25 (Helix-loop-helix protein 25): (Nematoda Life Stage, in situ reporter) PMID:15737937
- mrg-1 (Mortality factor related protein 1): (Nematoda Life Stage, immunohistochemistry) PMID:17215300
- skn-1 (BZIP domain-containing protein;Protein skinhead-1): (Nematoda Life Stage, immunohistochemistry) PMID:8348611
- pal-1 (Homeobox protein pal-1): (Nematoda Life Stage, immunohistochemistry) PMID:8861906
- med-2 (GATA-type domain-containing protein): (Nematoda Life Stage, RNA in situ) PMID:16979152

Structure: MS
Embryonic founder cell
Identifier: WBbt:0004458
Parent terms: is a embryonic cell
